# Primary hyperaldosteronism

Organism: Homo sapiens
Source: Human Phenotype Ontology gene annotations

A form of hyperaldosteronism caused by a defect within the adrenal gland.

Genes with this phenotype in their diseases (3):
- CACNA1D (calcium voltage-gated channel subunit alpha1 D): aldosterone-producing adenoma with seizures and neurological abnormalities (OMIM:615474, 1/2)
- CLCNKB (chloride voltage-gated channel Kb): Gitelman syndrome (ORPHA:358, very rare)
- SLC12A3 (solute carrier family 12 member 3): Gitelman syndrome (ORPHA:358, very rare)

Further genes annotated to more specific terms (5):
SCNN1B SCNN1G SCNN1A CLCN2 KCNJ5

Identifier: HP:0011736
Parent terms: is a Increased circulating aldosterone concentration
Child terms with annotated genes: Dexamethasone-suppressible primary hyperaldosteronism (3); Glucocortocoid-insensitive primary hyperaldosteronism (5)
